# MP_OPTIC_NERVE_HYPOPLASIA

Organism: Mus musculus
Source: MSigDB 2026.2.Mm, Mammalian Phenotype Ontology

decrease in the number of normal cells in normal arrangement in the optic nerve, typically resulting in decreased size

Members (14):
Fkrp Rundc1 Smoc1 Trp53 Pxdn Rpl24 Sox2 Kif14 Col4a1 Tmem107 Atoh7 Prkab1 Gnpat Pou4f2

Exact source: MP:0006221
